GOBP_STEROID_HORMONE_RECEPTOR_SIGNALING_PATHWAY
Mus musculus, MSigDB 2026.2.Mm, GO biological process

steroid hormone receptor signaling pathway

Exact source: GO:0043401

Members (142):
- Nkx3-1 (NK3 homeobox 1)
- Clock (clock circadian regulator)
- Errfi1 (ERBB receptor feedback inhibitor 1)
- Cyp7b1 (cytochrome P450, family 7, subfamily b, polypeptide 1)
- Ahr (aryl-hydrocarbon receptor)
- Ncor1 (nuclear receptor co-repressor 1)
- Zfp366 (zinc finger protein 366)
- Cnot1 (CCR4-NOT transcription complex, subunit 1)
- Ddrgk1 (DDRGK domain containing 1)
- Thap11 (THAP domain containing 11)
- Fkbp4 (FK506 binding protein 4)
- Lats1 (large tumor suppressor)
- Bdnf (brain derived neurotrophic factor)
- Pgr (progesterone receptor)
- Brca1 (breast cancer 1, early onset)
- Esrrb (estrogen related receptor, beta)
- Zdhhc7 (zinc finger, DHHC domain containing 7)
- Cnot3 (CCR4-NOT transcription complex, subunit 3)
- Bmal1 (basic helix-loop-helix ARNT like 1)
- Vps18 (VPS18 CORVET/HOPS core subunit)
- Rhoa (ras homolog family member A)
- Park7 (Parkinson disease (autosomal recessive, early onset) 7)
- Trip4 (thyroid hormone receptor interactor 4)
- Rxrg (retinoid X receptor gamma)
- Ncoa1 (nuclear receptor coactivator 1)
- Ube2i (ubiquitin-conjugating enzyme E2I)
- Hdac2 (histone deacetylase 2)
- Nr3c2 (nuclear receptor subfamily 3, group C, member 2)
- Akap13 (A kinase anchor protein 13)
- Sirt1 (sirtuin 1)
- Calcoco1 (calcium binding and coiled coil domain 1)
- Trim68 (tripartite motif-containing 68)
- Ncor2 (nuclear receptor co-repressor 2)
- Nr3c1 (nuclear receptor subfamily 3, group C, member 1)
- Ppp5c (protein phosphatase 5, catalytic subunit)
- Psmc3ip (proteasome (prosome, macropain) 26S subunit, ATPase 3, interacting protein)
- Esrra (estrogen related receptor, alpha)
- Klf9 (Kruppel-like transcription factor 9)
- Zbtb7a (zinc finger and BTB domain containing 7a)
- Med1 (mediator complex subunit 1)
- Rbfox2 (RNA binding protein, fox-1 homolog (C. elegans) 2)
- Safb (scaffold attachment factor B)
- Zmiz1 (zinc finger, MIZ-type containing 1)
- Kdm3a (lysine (K)-specific demethylase 3A)
- Phb1 (prohibitin 1)
- Ntrk2 (neurotrophic tyrosine kinase, receptor, type 2)
- Cdk12 (cyclin dependent kinase 12)
- Skp2 (S-phase kinase-associated protein 2)
- Lmo3 (LIM domain only 3)
- Phb2 (prohibitin 2)
- Rnf6 (ring finger protein (C3H2C3 type) 6)
- Rxra (retinoid X receptor alpha)
- Taf7 (TATA-box binding protein associated factor 7)
- Calr (calreticulin)
- Vps11 (VPS11, CORVET/HOPS core subunit)
- Ufsp2 (UFM1-specific peptidase 2)
- Wbp2 (WW domain binding protein 2)
- Hdac6 (histone deacetylase 6)
- Sfrp1 (secreted frizzled-related protein 1)
- Foxp1 (forkhead box P1)
- Jak2 (Janus kinase 2)
- Abhd2 (abhydrolase domain containing 2)
- Ufl1 (UFM1 specific ligase 1)
- Scgb2a2 (secretoglobin, family 2A, member 2)
- Rnf14 (ring finger protein 14)
- Ddx17 (DEAD box helicase 17)
- Pou4f2 (POU domain, class 4, transcription factor 2)
- Tcf7l2 (transcription factor 7 like 2, T cell specific, HMG box)
- Cnot2 (CCR4-NOT transcription complex, subunit 2)
- Strn3 (striatin, calmodulin binding protein 3)
- Trp63 (transformation related protein 63)
- Pias2 (protein inhibitor of activated STAT 2)
- Esr1 (estrogen receptor 1 (alpha))
- Ppara (peroxisome proliferator activated receptor alpha)
- Cry2 (cryptochrome circadian regulator 2)
- Cst11 (cystatin 11)
- Dab2 (disabled 2, mitogen-responsive phosphoprotein)
- Srarp (steroid receptor associated and regulated protein)
- Trerf1 (transcriptional regulating factor 1)
- Ubr5 (ubiquitin protein ligase E3 component n-recognin 5)
- Kdm5d (lysine demethylase 5D)
- Kdm4c (lysine (K)-specific demethylase 4C)
- Tmf1 (TATA element modulatory factor 1)
- Ptges3 (prostaglandin E synthase 3)
- Shq1 (SHQ1 homolog (S. cerevisiae))
- Nr0b1 (nuclear receptor subfamily 0, group B, member 1)
- Ncoa3 (nuclear receptor coactivator 3)
- Dnaaf4 (dynein axonemal assembly factor 4)
- Crebrf (CREB3 regulatory factor)
- Isl1 (ISL1 transcription factor, LIM/homeodomain)
- Ep300 (E1A binding protein p300)
- Parp1 (poly (ADP-ribose) polymerase family, member 1)
- Or51e2 (olfactory receptor family 51 subfamily E member 2)
- Ccdc62 (coiled-coil domain containing 62)
- Foxa1 (forkhead box A1)
- Nodal (nodal growth differentiation factor)
- Cnot9 (CCR4-NOT transcription complex, subunit 9)
- Esrrg (estrogen-related receptor gamma)
- Usp26 (ubiquitin specific peptidase 26)
- Tcf21 (transcription factor 21)
- Ncoa2 (nuclear receptor coactivator 2)
- Foxh1 (forkhead box H1)
- Nedd4 (neural precursor cell expressed, developmentally down-regulated 4)
- Paqr7 (progestin and adipoQ receptor family member VII)
- Padi2 (peptidyl arginine deiminase, type II)
- AA986860 (expressed sequence AA986860)
- Fshr (follicle stimulating hormone receptor)
- Ufm1 (ubiquitin-fold modifier 1)
- Pak1 (p21 (RAC1) activated kinase 1)
- Ar (androgen receptor)
- Vdr (vitamin D (1,25-dihydroxyvitamin D3) receptor)
- Gm42742
- Ghrhr (growth hormone releasing hormone receptor)
- Carm1 (coactivator-associated arginine methyltransferase 1)
- Lbh (limb-bud and heart)
- Rwdd1 (RWD domain containing 1)
- Paqr8 (progestin and adipoQ receptor family member VIII)
- Ube3a (ubiquitin protein ligase E3A)
- Hdac1 (histone deacetylase 1)
- Gh (growth hormone)
- Igf1 (insulin-like growth factor 1)
- Gper1 (G protein-coupled estrogen receptor 1)
- Ywhah (tyrosine 3-monooxygenase/tryptophan 5-monooxygenase activation protein, eta polypeptide)
- Dnaja1 (DnaJ heat shock protein family (Hsp40) member A1)
- Ppargc1b (peroxisome proliferative activated receptor, gamma, coactivator 1 beta)
- Kank2 (KN motif and ankyrin repeat domains 2)
- Pten (phosphatase and tensin homolog)
- Per1 (period circadian clock 1)
- Cry1 (cryptochrome circadian regulator 1)
- Heyl (hairy/enhancer-of-split related with YRPW motif-like)
- Rxrb (retinoid X receptor beta)
- Smarca4 (SWI/SNF related, matrix associated, actin dependent regulator of chromatin, subfamily a, member 4)
- Esr2 (estrogen receptor 2 (beta))
- Safb2 (scaffold attachment factor B2)
- Ddx5 (DEAD box helicase 5)
- Pde3a (phosphodiesterase 3A, cGMP inhibited)
- Prmt2 (protein arginine N-methyltransferase 2)
- Daxx (Fas death domain-associated protein)
- Hmga2 (high mobility group AT-hook 2)
- Uba5 (ubiquitin-like modifier activating enzyme 5)
- Src (src proto-oncogene, non-receptor tyrosine kinase)
- Kmt2d (lysine (K)-specific methyltransferase 2D)
